Organism: Homo sapiens
Source: miEAA, GO Annotations indirect mature

microRNAs (62):
- hsa-let-7e-5p
- hsa-miR-103a-3p
- hsa-miR-106a-3p
- hsa-miR-107
- hsa-miR-10b-3p
- hsa-miR-1208
- hsa-miR-122b-3p
- hsa-miR-1250-3p
- hsa-miR-1256
- hsa-miR-15a-5p
- hsa-miR-15b-5p
- hsa-miR-16-5p
- hsa-miR-1827
- hsa-miR-195-5p
- hsa-miR-21-3p
- hsa-miR-26b-5p
- hsa-miR-320a-3p
- hsa-miR-338-3p
- hsa-miR-3611
- hsa-miR-374b-3p
- hsa-miR-374c-3p
- hsa-miR-423-5p
- hsa-miR-424-5p
- hsa-miR-4289
- hsa-miR-4310
- hsa-miR-4482-3p
- hsa-miR-4524a-5p
- hsa-miR-4524b-5p
- hsa-miR-4530
- hsa-miR-4649-3p
- hsa-miR-4659a-5p
- hsa-miR-4659b-5p
- hsa-miR-4711-5p
- hsa-miR-4776-3p
- hsa-miR-497-5p
- hsa-miR-5007-3p
- hsa-miR-503-5p
- hsa-miR-505-3p
- hsa-miR-548aa
- hsa-miR-548ac
- hsa-miR-548ap-3p
- hsa-miR-548b-3p
- hsa-miR-548bb-3p
- hsa-miR-548d-3p
- hsa-miR-548h-3p
- hsa-miR-548t-3p
- hsa-miR-548z
- hsa-miR-5590-5p
- hsa-miR-607
- hsa-miR-6132
- hsa-miR-622
- hsa-miR-646
- hsa-miR-6510-5p
- hsa-miR-6512-3p
- hsa-miR-6720-5p
- hsa-miR-6836-5p
- hsa-miR-6838-5p
- hsa-miR-7112-3p
- hsa-miR-7157-5p
- hsa-miR-7159-3p
- hsa-miR-744-5p
- hsa-miR-891b

microRNA set: inductive cell-cell signaling (GO:0031129)
